Organism: Mus musculus
Source: miEAA, miRWalk GO mature

microRNAs (21):
- mmu-miR-9-5p
- mmu-mir-137
- mmu-miR-211-5p
- mmu-miR-204-5p
- mmu-miR-181a-5p
- mmu-miR-205-5p
- mmu-miR-135a-5p
- mmu-miR-217-5p
- mmu-miR-145a-5p
- mmu-miR-30c-5p
- mmu-miR-338-3p
- mmu-miR-2861
- mmu-miR-23a-3p
- mmu-miR-26a-5p
- mmu-miR-297a-5p
- mmu-miR-218-5p
- mmu-let-7b-5p
- mmu-miR-324-3p
- mmu-miR-133a-3p
- mmu-miR-34c-5p
- mmu-miR-124-3p

microRNA set: GO0002063 chondrocyte development
